# PHOX2B (paired like homeobox 2B)

Organism: Homo sapiens
Source: ChEA3, Enrichr query co-occurrence library
Content: the 300 genes that most often appear with the factor in gene lists submitted for enrichment analysis

Co-occurring genes (296):
SLC6A2, EBF1, HAND2, PAX3, CACNA1A, MECOM, ISL1, GATA3, PITX2, TBX3, MAFB, SOX11, EBF3, ZIC1, GBX2, MEIS2, PAX6, SOX2, OTX2, NR2F2, EBF2, SOX9, MSX1, FOXA1, ALX4,
DLEC1, EN1, POU3F2, MEIS1, ONECUT2, NR4A2, TFAP2B, BHLHE40, PAX9, PDGFRA, TINAGL1, LHX1, NTRK2, FOXB1, INSM1, PROX1, SALL1, LHX8, POU4F2, TBX2, WT1, TLX3, NEFL, HOXD11, HOXA2,
FGFR1, PAX5, AURKB, PRRX1, PHOX2A, SALL3, LHX5, ESRRG, IRX3, OSER1, FOXA2, ELAVL4, LMX1A, ELAVL2, NR5A2, ZEB2, NEUROG2, CDX2, RBFOX1, SOX1, POU3F3, SHOX2, BCL11A, PAX2, MSX2,
TCF7L2, NRXN1, TFAP2A, PAX7, ASCL1, NEUROD1, MAB21L2, IRX5, CELF4, ZBTB16, FEV, LMX1B, BDNF, CXCL10, HOXB2, FOXC2, HOXB3, FEZF2, UNCX, NPTX2, RFX4, EN2, FGFR2, ONECUT1, LHX9,
TWIST1, FOXC1, FOXD1, NEFM, STMN2, FOXG1, FOXD3, HAND1, EPHA3, EMX2, NR5A1, EVX1, FOXF2, LHX2, TBX20, GATA4, HOXD10, LPAR1, SFRP1, ALDH1A2, SIM1, PRPH, DLX2, NFIB, TAL1,
GATA2, SOX17, DLX1, NR2E1, SIX3, CXCR4, CRABP1, GRIK3, NR2F1, RUNX1, MRTFA, CPAMD8, TAC1, HOXC4, SLIT1, POU4F1, NPPC, ZFHX3, BARX1, TBR1, LHFPL3, HMGA2, DLK1, LGALSL, NPAS3,
SP8, CARTPT, CYP1B1, ADCYAP1, EGR1, GLI2, RUNX1T1, DDX11, GRIK5, ID4, WNT5A, ALK, MYCN, NEUROG1, HOXD9, KLF4, HOXA5, GFRA1, TBX15, SLIT2, FLI1, GATA6, ALX1, KCNMA1, CDH19,
RORA, PRDM1, IRX1, GAP43, BARHL2, FOXP2, PTP4A3, HOXD13, DPP6, OLIG3, HOXB5, FOS, PCDH8, NTF3, SLC18A3, HOXC13, SORCS3, NELL2, MYB, RTN1, OLIG2, DLX5, GDNF, PLPPR3, FZD9,
FOXF1, NGFR, LBX1, VAX1, ERBB4, NCOA3, NPY, CDK5R2, CBLN1, NFIA, PRDM16, MAF, NRN1, OTP, OSR2, TGFB2, RELN, SIX1, SATB2, SHH, TEAD1, EOMES, HOXB6, FOXQ1, IRX2,
CXCL12, CRMP1, SOX5, PITX1, LEF1, EGR2, HOXD3, OTX1, EGR3, DDR2, PENK, MEOX2, GSX2, HOOK2, ETS1, ZIC4, SYT1, SIX2, HOXD8, SOX14, TCF21, SOX6, ELAVL3, KDR, TLX1,
FGFR3, NXPH1, PCDHGA5, NCAM1, TBX4, SIX6, SIM2, NFATC1, HHAT, PAX1, HOXA13, GSC, NANOS1, TBX5, HOXA1, EYA4, HOXC8, CCN1, RET, HMX3, PCDH17, CYP26A1, HLX, BCL11B, ADRA2A,
ALDH1A3, SHISA3, EDNRB, ZIC2, CACNA1E, MNX1, CDH11, MEF2C, EPHA7, DBX1, HOXB4, EYA1, BMP7, JUN, DMRTA2, NFIX, ISL2, COL1A1, ID3, GFI1, PBX1
